Phenotype: abnormal mitotic DNA replication lagging strand elongation at telomere
Species: Schizosaccharomyces pombe
Database: PomBase single-locus phenotype annotations
Description: A cellular process phenotype observed in the vegetative growth phase of the life cycle in which lagging strand elongation during nuclear DNA replication is abnormal at telomeric regions.
Identifier: FYPO:0004845
Synonyms: abnormal DNA replication lagging strand elongation at telomere during mitotic cell cycle; abnormal DNA replication lagging strand elongation at telomere during vegetative growth; abnormal mitotic DNA replication lagging strand synthesis at telomere
Parent terms: is a abnormal mitotic DNA replication lagging strand elongation

Genes whose perturbation gives this phenotype (1):
- ssb1 (DNA replication factor A subunit Ssb1): rad11-D223Y (amino_acid_mutation, Not assayed or wild type, Chromatin immunoprecipitation experiment) PMID:26041456
